microRNA set: GO0001935 endothelial cell proliferation
Species: Mus musculus
Database: miEAA, miRWalk GO mature

microRNAs (2):
mmu-miR-425-5p mmu-miR-124-3p
